# single-stranded DNA-dependent ATP-dependent DNA helicase complex

Organism: Mus musculus
Source: Gene Ontology annotations
Aspect: cellular component
Evidence codes: ISO sequence orthology

A protein complex that possesses single-stranded DNA-dependent DNA helicase activity.

Genes annotated directly (1):
- Helq (helicase, POLQ-like): part of, ISO PMID:11751861

Identifier: GO:0017117
Synonyms: ssDNA-dependent ATP-dependent DNA helicase complex
Parent terms: is a DNA helicase complex
